Organism: Homo sapiens
Source: Harmonizome dataset TargetScan Predicted Nonconserved microRNA Targets
Set type: microRNA
Association: target gene-microRNA associations predicted using nonconserved miRNA seed sequences
Measurement: association by computational motif search

Genes (557):
PFDN1, MAPK7, ATRNL1, UTP6, REV1, KLRC1, GSE1, KLRC2, CLEC6A, RRH, REDIC1, NDUFAF4, SANBR, DYRK4, ADAM22, ZNF493, CPAP, GTF2H2, ATP6V0D2, TMPRSS7, DNAJC21, IL12A, TRIM60, FLVCR1, EDNRB,
ZIC3, SF3B6, VPS13B, ZNF470, FAM162A, SLC38A11, TAF2, ATP6V1B1, TTF2, G0S2, SCN9A, GLIPR1L2, MAGEB2, PLPPR5, PTCHD1, QKI, GTF2H2C, FAM114A1, NR3C1, ASZ1, TRDMT1, FUS, KCNK1, PCDH15, IL1RAP,
DNAJB4, FGD6, CCDC14, CLEC7A, RMDN2, SLC35G1, CD38, TMEM14EP, NSMCE3, RGPD6, ARHGAP11A, CC2D2B, WNT2, LMLN, MRPS17, NMUR1, DERL3, RGPD8, ASTN2, IFT80, SLITRK2, TMEM165, LRRC66, RASA1, ZNF529,
KIFBP, OSMR, RNLS, CTTNBP2NL, SLC25A12, ZNRF2, PLK4, SERPINB8, MBTPS2, MYO3B, CALCRL, SETDB2, MKRN3, GTF2H2C_2, LIN9, ARL2BP, BEND2, CHAC2, COL21A1, C14orf39, SCML2, PGM2, TAS2R20, NCOA6, PGR,
OSGEPL1, SESN1, MUC7, MINDY3, SON, SIAE, CHAMP1, RASSF3, THSD7A, CD109, EMB, ASAH1, ZNF492, SYTL3, SPARC, C5orf47, ZDHHC17, SUZ12, PCDHB10, GTPBP10, TMEM87A, ZDHHC15, SYNJ2BP, SIX4, OTUD6B,
ELK3, DAZAP1, C8orf76, SLC16A14, FAAH2, RCCD1, CYP26A1, RECQL, SUCLG2, KLF11, MIMS1, PCDHGA8, LIN28B, CHRNA5, FANCM, NOX3, TPTE, ZNF460, CD59, TNNI3K, SLC17A8, ARPP19, ERCC3, RANBP3L, CD44,
LAMB4, ZMYM5, FPGT-TNNI3K, USP3, MMP3, TIAL1, RPS6KA6, NINJ2, NUDT12, FAM218A, AADAT, AGXT2, XIAP, TANK, UIMC1, PPEF2, LAMC1, RAG1, BRIP1, GIMAP6, MELK, EMC4, EPHX4, ARSB, ACTBL2,
ZBED11, HOXB2, EHHADH, ADSS2, CHCHD2, TDRP, TMTC2, SNX16, MGP, LMO3, NAAA, EIF2AK3, EFHB, TNFSF13B, ERCC8, ERBIN, JHY, IL2, F2R, LEPROT, IRF4, PEX2, TMSB4Y, NANP, AK3,
ZBTB10, MAGEB6, THBS2, TATDN3, ZNF468, BOLL, IFT57, FAM170B, BTLA, SLC25A27, NMI, SLCO6A1, RBMX2, RARRES1, LYN, RNF182, SLC4A1AP, PLS3, PSAT1, TSLIG3B, LAMA1, PCDHB4, LRP6, SEC23A, CFTR,
RFX8, DDB2, USP29, GALNT11, TCP10L, TSHB, ZNF320, BCHE, VCPKMT, GDPD1, CEP78, BCL2L13, KERA, C1QL2, CKAP2, SNX20, ISM1, PTPRQ, TWSG1, ABCC4, SBDS, ST8SIA4, PTGS2, MCUR1, CXCL1,
IL38, FHL2, DAAM1, MMAA, CREBBP, CHORDC1, ZFAND1, PHF6, GLB1L3, DCAF13, CFAP69, TMEM41B, RFWD3, MSH4, THAP10, CERK, THNSL1, ZCCHC4, RCOR3, ZBBX, SGK1, STRAP, HHIP, PRKCH, MACROH2A1,
GEM, NF1, CLSTN2, FAP, CYP3A4, PIGX, MBD1, DENND5A, AGA, RAP2B, NHLRC2, SH3BP2, L3MBTL3, MINAR1, PRKCB, PDLIM5, RBMX, FAM221A, C7orf57, KIF5B, DZANK1, RGL4, TRA2A, RNMT, SCOC,
CDKL2, LPCAT2, CDK17, DGCR2, PDK2, ZNF33A, AVIL, KDM1B, NCOA3, NLRP3, CCN3, VPS13C, C18orf32, HACE1, PMS2, MSANTD3-TMEFF1, PDCL3, FAM91A1, LAPTM4A, EYA1, DNA2, KLHL5, TMEM50B, KDF1, CCDC89,
TMEM128, ELAPOR2, TMEFF1, PTPN1, TOGARAM1, VEPH1, GATA2, BCL2L15, LPP, THOC2, KCNH8, SPOCK3, MTMR6, ITM2B, FBXO5, SYPL1, RHOXF1, TLR4, PRR23A, IDS, RUFY4, APOBEC2, SMARCAD1, CMPK1, GRHL1,
ADAMDEC1, ERC2, CAAP1, ALYREF, TOR1A, HEPACAM2, PERP, SSMEM1, NUDT10, PLG, SPCS2, TDG, NR1H4, ZBTB6, CCDC28A, ZNF182, VPS41, MAGEA9, SACK1D, ZNF804A, MAGEA9B, PEX5L, ZNF80, PREPL, APBB1IP,
CTBS, PTPRZ1, SLC12A1, LEKR1, SOWAHA, FHIP1A, KBTBD2, VAMP4, WRN, CENPL, DEPDC1, TRANK1, USP48, EXOC5, ECPAS, REPS1, XKR5, TPH2, CCNG1, KLHL28, ACSL3, RALYL, SAXO6, TNF, PEBP1,
ELP1, RNFT1, XPNPEP3, PFDN4, NSRP1, TUBB, RGS13, CREBZF, PLK2, NAPG, SHISA2, PI4K2B, RRP7A, LIMCH1, ARHGAP28, RANBP2, SERINC3, RNASE4, C2CD5, SLC7A1, PPM1B, PDGFD, MS4A4A, GPNMB, PTHLH,
PNPLA1, NAPEPLD, ABCB10, GALNT2, GCA, ASB3, CFAP418, TMF1, RBM46, SLC4A7, ZNF658, MOSPD1, GNPAT, LBR, NAP1L5, TMEM154, RGS21, GMDS, FAM153B, PRRX1, TENT2, CAMSAP2, AKAIN1, SLC36A4, BCL2L11,
MESD, TMEM68, TMEM178B, TRIP13, PPP2CB, ADD3, MPHOSPH6, ANO6, KIF18A, GALR1, FLG, UBE2NL, SNX7, SLC10A7, GUCA1B, ZNF568, MICB, ZMAT2, APLN, CNTNAP3, CCNB3, ZC2HC1C, SHISA3, MKX, SLC12A6,
RPL3L, FAM177A1, ATF1, MAN1A1, IFI44, MBD2, RBMXL1, KICS2, RPL17-C18orf32, CTTNBP2, HS3ST3A1, LURAP1L, CD28, MON2, KCTD8, MMP13, AGTR2, KGD4, SH2D1B, IRAK1BP1, CHL1, PTGER3, PDC, RAC1, GMNN,
RIN2, TRIM38, GIMAP2, RSPH3, REPS2, FGFR1, NHLRC3, TNRC18, PLGLB1, CH25H, HEATR5B, LIMS1, RNF14, PIGW, RELCH, FKRP, SNRPE, CARS2, FPR2, PLGLB2, ZC3H6, RNASEH1, TOMM5, OR11A1, RERG,
RPL36A, DDX19B, SULT1E1, PLSCR1, ANKHD1, TMPRSS11BNL, TRPC1, GK5, CKS1B, IAPP, SULF1, ZNF248, MYOG, ACVR1C, ATP6V1G3, PDLIM4, NUAK2, CCDC43, AP5M1, MYCL, ANGPTL1, PCDH11X, MMP1, ZNF33B, CAV2,
CSAD, SLK, GRM7, NPR3, MRPL32, RGS5, PLAGL1

Set: hsa-miR-4803
Link: http://www.targetscan.org/cgi-bin/targetscan/vert_70/targetscan.cgi?mirg=hsa-miR-4803
